# metabolic process

Organism: Nakaseomyces glabratus CBS 138
Source: Gene Ontology annotations
Aspect: biological process
Further genes annotated only to more specific terms: 1635
Evidence codes: IEA electronic annotation; IMP mutant phenotype

A cellular process consisting of the biochemical pathways by which a living organism transforms chemical substances. This includes including anabolism (biosynthetic process) and catabolism (catabolic process). Metabolic processes includes the transformation of small molecules, as well  macromolecular processes such as DNA repair and replication, protein synthesis and degradation.

Genes annotated directly (1):
- GDH2 (glutamate dehydrogenase (NAD(+))): acts upstream of or within, IMP PMID:38178569

Genes annotated directly: acts upstream of or within, IEA (9):
CAGL0D01210g, NIT3, CAGL0L05588g, CAGL0J10758g, CAGL0L05676g, CAGL0H01771g, GLT1, CAGL0C04917g, GLN1

Identifier: GO:0008152
Synonyms: metabolism
Parent terms: is a cellular process
Child terms with annotated genes: aldehyde metabolic process (5); generation of precursor metabolites and energy (46); translational initiation (16); peptide metabolic process (2); modified amino acid metabolic process (12); sulfur compound metabolic process (35); phosphorus metabolic process (124); phosphate-containing compound metabolic process (127); catabolic process (150); biosynthetic process (975); amine metabolic process (7); methylation (22); tetrapyrrole metabolic process (9); ketone metabolic process (5); indole-containing compound metabolic process (2); pigment metabolic process (3); hormone metabolic process (1); pteridine-containing compound metabolic process (7); flavin-containing compound metabolic process (8); macromolecule metabolic process (1197); primary metabolic process (1483); small molecule metabolic process (226); imidazole-containing compound metabolic process (3); demethylation (1); purine-containing compound metabolic process (55); pyridine-containing compound metabolic process (23); pyrimidine-containing compound metabolic process (16); reactive oxygen species metabolic process (11); prenylation (2); carbohydrate derivative metabolic process (118)
